# Arhgdia

Organism: Mus musculus
Source: miEAA, NPInter mature

microRNAs (11):
mmu-miR-15a-3p mmu-miR-15b-3p mmu-miR-16-1-3p mmu-miR-1907 mmu-miR-195a-5p mmu-miR-195b mmu-miR-322-3p mmu-miR-497a-5p mmu-miR-6342 mmu-miR-6353 mmu-miR-6419
